Organism: Homo sapiens
Source: Harmonizome dataset PFOCR Pathway Figure Associations 2024
Set type: pathway
Association: protein-pathway associations extracted from figures in published literature
Measurement: association by literature curation

Genes (11):
- BCL10 (BCL10 immune signaling adaptor)
- BCR (BCR activator of RhoGEF and GTPase)
- BLNK (B cell linker)
- BOLL (boule RNA binding protein)
- BTK (Bruton tyrosine kinase)
- CD19 (CD19 molecule)
- CD22 (CD22 molecule)
- DAO (D-amino acid oxidase)
- GRB2 (growth factor receptor bound protein 2)
- LYN (LYN proto-oncogene, Src family tyrosine kinase)
- SYK (spleen associated tyrosine kinase)

Gene list: PMC2945950__F1
BCR signaling pathway (Pathway Figure Optical Character Recognition, )
Study: PMC2945950
Link: https://pfocr.wikipathways.org/figures/PMC2945950__F1.html
